# Malignant melanoma of eye

Organism: Homo sapiens
Source: Enrichr library DisGeNET
Set type: genes associated with a disease
Resource: https://www.disgenet.org

Genes (28):
- CD80 (CD80 molecule)
- IFNG (interferon gamma)
- BRAF (B-Raf proto-oncogene, serine/threonine kinase)
- PDCD6 (programmed cell death 6)
- MAGEA3 (MAGE family member A3)
- ACTRT1 (actin related protein T1)
- BAP1 (BRCA1 associated deubiquitinase 1)
- ITGB1 (integrin subunit beta 1)
- LINC00328 (long independently transcribed non-coding RNA 328)
- NRAS (NRAS proto-oncogene, GTPase)
- ARL6IP1 (ARL6 interacting reticulophagy regulator 1)
- GNAQ (G protein subunit alpha q)
- TBC1D9 (TBC1 domain family member 9)
- CD177 (CD177 molecule)
- KIT (KIT proto-oncogene, receptor tyrosine kinase)
- BIRC3 (baculoviral IAP repeat containing 3)
- BRCA2 (BRCA2 DNA repair associated)
- WDR1 (WD repeat domain 1)
- ABCB1 (ATP binding cassette subfamily B member 1)
- SERPINF1 (serpin family F member 1)
- NFKB1 (nuclear factor kappa B subunit 1)
- MAGI2 (membrane associated guanylate kinase, WW and PDZ domain containing 2)
- DAB2IP (DAB2 interacting protein)
- PDCD6IP (programmed cell death 6 interacting protein)
- CDKN2A (cyclin dependent kinase inhibitor 2A)
- TERT (telomerase reverse transcriptase)
- PNPLA2 (patatin like domain 2, triacylglycerol lipase)
- CIITA (class II major histocompatibility complex transactivator)
